Gene set: MTA1
Species: Homo sapiens
Database: Harmonizome dataset MSigDB Cancer Gene Co-expression Modules
Description: metastasis associated 1. This gene encodes a protein that was identified in a screen for genes expressed in metastatic cells, specifically, mammary adenocarcinoma cell lines. Expression of this gene has been correlated with the metastatic potential of at least two types of carcinomas although it is also expressed in many normal tissues. The role it plays in metastasis is unclear. It was initially thought to be the 70kD component of a nucleosome remodeling deacetylase complex, NuRD, but it is more likely that this component is a different but very similar protein. These two proteins are so closely related, though, that they share the same types of domains. These domains include two DNA binding domains, a dimerization domain, and a domain commonly found in proteins that methylate DNA. The profile and activity of this gene product suggest that it is involved in regulating transcription and that this may be accomplished by chromatin remodeling. Two transcript variants encoding different isoforms have been found for this gene. [provided by RefSeq, Feb 2011] (NCBI Entrez Gene Database, 9112)
Link: http://www.broadinstitute.org/gsea/msigdb/cards/MORF_MTA1
Set type: co-expressed gene
Association: gene-gene associations by co-expression of genes across collections of microarray samples
Measurement: gene expression by microarray or RNA-seq

Genes (102):
TMBIM6, SUMO1, F8A1, PSMB6, CS, SPCS2, ZZZ3, KDELR1, SMG7, PUF60, ATG12, PRKAR1A, ACTL6A, PPP2R1A, HDAC2, POLE3, KHDRBS1, METAP1, TUFM, CANX, COPS5, PRKAG1, NCBP2, PHF3, ILF2,
MRPL28, BANF1, NONO, SNRNP200, GPAA1, PABPN1, UBAP2L, LYPLA1, NUP62, PDAP1, SERP1, CENPB, XPOT, SET, RAB6A, POLR2I, HACL2, PSMB4, BCAP31, COIL, AKR7A2, MTDH, XPO7, DRG1, SART3,
TMEM106C, CFDP1, DOCK3, MTCP1, PIGC, RAC1, FIBP, MAP2K2, AP3S1, SLC35A1, SEM1, RAD23B, CNOT3, PSMD7, NSDHL, SLC4A2, SOD1, TUG1, HNRNPAB, PSMB2, SHMT1, FAM120A, MTA1, COX5A, KARS1,
SNRPA, SMARCD2, ARFGAP2, CYC1, RPA1, MRPS18B, DCTN2, FBXW11, XPO6, NUP188, RAD21, ARF3, MAML1, MRPL9, PPM1G, SRP9, GGCT, NDUFV1, ENSA, PWP1, SARS1, TCEA1, TIAL1, PPP1R7, SDHA,
CTDNEP1, AFG3L2
